Organism: Mus musculus
Source: Gene Ontology annotations
Aspect: biological process
Evidence codes: IDA direct assay; IEA electronic annotation; IGI genetic interaction; IMP mutant phenotype; ISO sequence orthology; ISS sequence or structural similarity

Genes annotated directly (11):
- Alox8 (arachidonate 8-lipoxygenase): involved in, IMP PMID:10965849
- Dsg1c (desmoglein 1 gamma): involved in, ISS; ISO
- Etv4 (ets variant 4): involved in, ISS; ISO
- Krt14 (keratin 14): involved in, IMP PMID:32369015; IMP PMID:36512409; IMP PMID:41511042
- Med1 (mediator complex subunit 1): involved in, ISS; IEA; ISO
- Notch1 (notch 1): acts upstream of or within, IGI with Trp63 (positively regulates keratinocyte differentiation) PMID:16618808; IDA (occurs in epidermis spinous layer) PMID:17079689
- Numa1 (nuclear mitotic apparatus protein 1): involved in, IMP PMID:26765568
- Ovol2 (ovo like zinc finger 2): acts upstream of or within, IDA PMID:24735878
- Pkp1 (plakophilin 1): involved in, IMP PMID:28507225
- Prkch (protein kinase C, eta): involved in, IMP PMID:21346190
- Sfn (stratifin): involved in, IMP PMID:25668240; IDA PMID:32369015

Genes annotated directly: involved in, IEA; ISO (7):
Cops3, Cyp27b1, Dsp, Foxc1, Macroh2a1, Macroh2a2, Vdr

Genes annotated directly: involved in, ISO (4):
Sprr5, Ncoa3, Dsg1b, Dsg1a

GO term: positive regulation of keratinocyte differentiation
Any process that activates or increases the frequency, rate or extent of keratinocyte differentiation.
Identifier: GO:0045618
Synonyms: up regulation of keratinocyte differentiation; up-regulation of keratinocyte differentiation; upregulation of keratinocyte differentiation
Parent terms: is a positive regulation of epidermal cell differentiation; is a regulation of keratinocyte differentiation; is a positive regulation of multicellular organismal process
Regulates: positively regulates keratinocyte differentiation
